Organism: Homo sapiens
Source: ChEA3 tissue library, brain
Content: genes co-expressed with the factor in samples of this tissue

Co-expressed genes (300):
NLRP13, MRPL9P1, ADIPOR1P1, PCED1CP, IFNA17, CTB-31N19.2, OR5BS1, RP11-149F8.4, PRSS38, RP11-356K22.1, FABP5P4, MED6P1, CTC-451A6.5, BCRP1, RP11-96L14.8, ACTL10, PYY, OR51N1P, OR6C7P, CST9LP2, TOMM22P4, TRDJ2, RP11-144C9.1, CH17-38B12.4, RP11-40C6.2,
TBC1D3P6, TRAJ7, RP11-386D6.3, RP11-799D4.1, RP13-580B18.2, ATP5MFP3, PSMB7P1, SPATA31D2P, OR52A5, RUFY4, RP11-216M21.4, TMPOP1, NCR2, RP5-1028K7.3, RPS17P8, NPM1P28, DNMT3L, ADAD1P2, NONO, AC114973.1, HSPE1P28, LSM12, NOS2P1, OR5M2P, TMEM209,
NR2E3, APELA, THRAP3, MTF2, ALPK1, NUP160, CAVIN4, HNRNPA1P7, SARNP, RPL21P38, MMS22L, ARID2, CBX5, ZNF286A, RP11-572P18.1, RP11-585F1.6, CKS2, HMGB2, ZNF549, MTPAP, VMA21, ADAM29, AL355480.3, PPP6R3, LYPLA2P1,
KRT8P38, TP53, RPS3P2, SINHCAF, ZNF785, FAM27E3, AC003005.4, CD8B, AC079150.2, LBR, BEND4, CNOT9, PHIP, ZNF286B, KDM5B, NUP107, CT45A3, NR6A1, AL355480.1, KLHL28, GAGE12B, SKIDA1, MYL3, REST, AC021021.1,
PDK1, G3BP1, PRR4, NCAPG, QRICH1, HMGN2, SPANXN1, AF196972.4, TMSB4XP1, STRN3, RANBP17, SET, PEX2, HNRNPA1L2, ZNF859P, LDHB, CTB-88F18.3, ZCCHC18, MAPK1IP1L, AC011043.1, CSNK1A1, FDFT1, E2F6P1, USP44, ARMC1,
DISC1, IDO2, AF131215.1, H2AZ1, MZB1, AC007228.8, IARS2P1, ZFHX4, TRA2A, H3P6, ANKRD10, TMSB15A, OR13C1P, ADIPOR1P2, XRRA1, PRDX2, BRD3, TUBB, RP11-666A8.11, SRSF10, ATP5PDP4, TGFBR1, SLC22A11, SFRP1, NUSAP1,
TMEM41B, ANKRD20A19P, PRKD3, QSER1, SAR1A, GGT6, INSR, RAD51AP1, RP4-635E18.9, ADNP, CXADR, RAD51B, ZNF969P, FANCD2, EIF2S3, BCL2L14, GIN1, MIER1, PDLIM3, XRCC5, CASP2, C1orf56, TUBA1A, RO60, MED6,
SBNO1, KIF23, TTK, CHD7, DUOX2, ERVMER34-1, TMSB4XP8, SSRP1, RP11-147L13.7, BARD1, MLKL, FIGNL1, SRP9, STMN1, TOR1AIP2, KIF14, EIF4E, TP53BP1, TRIM24, HYAL1, KIF20B, ZNF526, SLC22A25, NDC80, DDX5,
FCAR, FAM227A, BIRC5, GNAI3, GOLGA2P1, MLLT3, ARF6, SHISA2, ATP5MC2, SRSF3, PTBP2, FAM111A, RBM15, AP3M1, PAICS, ILF2, CRACR2A, EYA3, SYNE2, WDHD1, PSMA2, THUMPD1, TRIM59, DCLRE1C, EIF4EBP2,
POGLUT1, GJC1, RPS4XP23, PCLAF, CASK, OR4R1P, RPL7, LDHAL6CP, CCNG1, RDH16, ZNF16, TMX1, CSTF1, RPS15A, RRM1, C18orf54, TOB1, ZNF490, NUP88, EEF1A1P6, EIF1AD, MAJIN, TOPORS, UGT2A1, HNRNPC,
MORF4L1, ADH5, LCLAT1, TSPAN6, EIF2S1, PCBD2, SPMIP5, PSMA6, RANP7, MFAP2, WTAP, CDCA7, MMADHC, BAG4, RP3-466I7.1, SH2D6, GLP1R, SGO2, GUSBP2, TSEN2, DKC1, PSMB5, MID1, LDLRAD1, RP3-399J4.4,
WNK3, ARL4C, DPYSL2, IGDCC4, POLQ, UBE2G1, HNRNPA1, RBL1, SECISBP2, USP17L18, H3-3B, TMEM236, RPS3A, GABPB2, RP1-128O3.5, ATP5F1B, ZNF627, BRCA2, RP11-1217F2.9, ZNF43, GAB4, BUB1, CHP1, RP11-100E13.3, PTGES3L

Transcription factor: ZIK1 (zinc finger protein interacting with K protein 1)
